Relations of Homo sapiens ZIC2 in curated interaction databases, through Pathway Commons

ZIC2 interacts with AHCYL2 (IntAct/BioGRID) [PMID 28514442, 33961781]; ARIH1 (BioGRID) [PMID 33961781]; CHRNA9 (BioGRID) [PMID 33961781]; CIC (BioGRID) [PMID 29844126]; CMSS1 (BioGRID) [PMID 33961781]; EEF1A2 (BioGRID) [PMID 33961781]; EFHD1 (BioGRID) [PMID 33961781]; EFNB1 (BioGRID) [PMID 33961781]; EGLN3 (BioGRID) [PMID 26972000]; ELAVL1 (BioGRID) [PMID 19322201]; FBLN5 (BioGRID) [PMID 33961781]; FBXW11 (BioGRID) [PMID 25515538, 25900982]; GLI1 (BioGRID/HPRD) [PMID 11238441]; GLI2 (BioGRID/HPRD) [PMID 11238441]; GLI3 (BioGRID/HPRD) [PMID 11238441]; HDGFL3 (BioGRID) [PMID 33961781]; KCTD12 (BioGRID) [PMID 33961781]; MKRN2 (BioGRID) [PMID 32460013]; NAGK (IntAct/BioGRID) [PMID 28514442, 33961781]; NANOG (BioGRID) [PMID 26687479]; P3H2 (BioGRID) [PMID 33961781]; PDE3A (BioGRID) [PMID 33961781]; PHIP (BioGRID) [PMID 31753913]; POU5F1 (BioGRID) [PMID 26687479]; PPID (BioGRID) [PMID 33961781].
ZIC2 interacts with PRKDC (IntAct) [PMID 18097573]; RNF180 (BioGRID) [PMID 18363970]; RTF2 (BioGRID) [PMID 33961781]; SMARCA2 (BioGRID) [PMID 31753913]; TAF1 (BioGRID) [PMID 31753913]; TEAD2 (IntAct/BioGRID) [PMID 25609649]; TECTA (BioGRID) [PMID 33961781]; TRIM66 (BioGRID) [PMID 31753913]; VRK1 (BioGRID) [PMID 33961781]; ZHX1 (BioGRID) [PMID 33961781].